# ZNF114 (zinc finger protein 114)

Organism: Homo sapiens
Source: TFLink, small- and large-scale evidence

Targets (1):
ATF4
